Organism: Danio rerio
Source: Gene Ontology annotations
Aspect: biological process
Evidence codes: IBA biological aspect of ancestor; ISS sequence or structural similarity

Genes annotated directly (3):
- meak7 (MTOR associated protein, eak-7 homolog): involved in, ISS
- slc2a1b (solute carrier family 2 member 1b): involved in, IBA
- slc2a3a (solute carrier family 2 member 3a): involved in, IBA

Further genes annotated to more specific terms (33):
slc2a12, prkci, stxbp4, igf1rb, pkmb, irs4a, pik3r3a, irs2b, tbc1d1, irs2a, irs4b, pik3r1, insra, c2cd5, cpeb1b, dennd4c, grb10b, lpin2, pik3r3b, gsk3ba, rab13, slc39a14, lpin1b, si:ch73-335l21.1, irs1,
gsk3bb, tbc1d4, si:ch211-284e13.4, insig1, otop1, akt3b, trarg1a, bcar3

GO term: response to insulin
Any process that results in a change in state or activity of a cell or an organism (in terms of movement, secretion, enzyme production, gene expression, etc.) as a result of an insulin stimulus. Insulin is a polypeptide hormone produced by the islets of Langerhans of the pancreas in mammals, and by the homologous organs of other organisms.
Identifier: GO:0032868
Synonyms: response to insulin stimulus
Parent terms: is a response to peptide hormone
Child terms with annotated genes: cellular response to insulin stimulus (33)
